ZNF571 (zinc finger protein 571)
Homo sapiens, ChEA3, GTEx co-expression library

Content: the 300 genes whose expression follows the factor's most closely across GTEx samples

Co-expressed genes (300):
RANBP2, ZNF331, ZNF10, ZNF141, ZNF140, NKX1-1, PRMT9, ZDBF2, USP36, LINC00473, EOLA1, RNF139-DT, ZNF891, TBX19, DXO, CBARP, MIR1179, THAP2, TSPYL2, SEPTIN7P2, GNB3, CCDC66, DPH1, LINC01115, LINC01473,
AGO3, PGAP1, BBS9, ZNF568, ZBED8, ZNF793, C17orf107, CRHR1, ZFP30, ZBTB21, KIAA1328, NRG3-AS1, EOLA2, ZNF585A, EOLA2-DT, ZNF527, ZFP28, POGZ, OR10G3, ZNF471, TTC3-AS1, LMX1A, LHX3, POMC, THOC1,
ZNF177, ATXN2, ZNF638, CHST8, INSM1, DCUN1D4, ZNF836, ZNF34, ZNF567, EOLA1-DT, ZNF607, KPNA5, ZNF227, CEP290, RALGAPA1, PCNX4, KLHDC1, ZNF483, ZNF540, TAS2R14, TP53BP1, ZNF135, PCID2, ZNF451, CLK1,
ZNF420, TVP23C, PHC1, MAMDC2-AS1, DMBX1, PLXNA3, ZNF875, ANKS3, RBKS, LRP2BP, ZNF248, ZNF559, FSIP2-AS1, FOXO6, CEP44, ZNF780B, DMTF1, LINC02102, CASP9, SIRT1, ZNF790-AS1, RSF1, ZRANB2, ZNF615, KCNQ1OT1,
ZNF76, NAALAD2, ZNF841, LINC00115, TUT4, ZNF461, KANSL1L, RASD1, HNRNPH3, USP27X-DT, ZNF644, PAXBP1, ZNF250, RTL5, ARMCX4, WHRN, ZNF226, ZNF582, ZNF566, SUPT3H, FANCL, ZFP14, MFSD8, ASIC4, CPSF6,
ZFP37, TXLNG, SLC25A27, L3MBTL1, QSOX2, ZNF83, TNRC6A, NELFCD, RPAIN, TMEM8B, PNISR, AFF4, PROP1, LINC00665, KMT2A, PPIG, ZNF660, ZSCAN26, HFM1, CDRT4, PHF21B, SUN1, RSRC2, ICE2, ZNF512,
IGSF1, ATF2, SENP6, IFT81, ZNF667, TNKS, KLF3-AS1, TRMT11, REC8, GZF1, MAGED2, ZNF876P, NAB2, PHF1, ZNF674-AS1, EPM2AIP1, BBS4, TUBE1, CPLANE1, BLTP1, TAS2R19, ZBTB10, INVS, ZNF460, ZNF529,
TBCK, KMT5C, CKMT2-AS1, ZBTB25, U2SURP, P3H3, CARF, YTHDC1, AHI1, CEP120, ARMCX2, PIBF1, SMPD4, RAB3B, WDR59, ZNF790, PTOV1, COL22A1, LINC01586, CFAP91, POU1F1, CEP295, NRN1L, TRIM52, EMSY,
ZNF528, ZNF585B, GABPB2, RPS6KA6, ALMS1P1, BRD10, TRAF3IP2-AS1, MEG3, RING1, UBN2, ZFP2, ZNF175, MYEF2, ZMAT1, EXTL3-AS1, ZNF614, HOXA5, TTC8, DCAF17, MEG9, ZBTB49, FBXO16, NAT9, CCDC30, MAP3K7,
PHF3, POLK, ZNF549, ZNF599, ELP2, GFOD3P, STX16, ELP1, PAXBP1-AS1, FOXK1, COG7, ZNF594, TRMT10B, IFT172, ZNF709, ZNF17, SIX6, SAFB2, ZMYM5, CPEB1-AS1, PHIP, CELF6, ZNF567-DT, TIGD7, SP4,
FZR1, PHF2, USP35, HDAC6, TERF1, CEP95, PPP1CA, LATS1, E2F5, EPC2, NNAT, ZNF767P, CDK9, ZNF280D, LRCH3, SMYD4, APBB3, VPS13C, ZNF781, IKZF5, BAZ2B, ZNF439, FOXK2, TTC14, MELTF-AS1,
HTATSF1, PRL, HDX, CROCCP3, JUND, GPR173, DDX27, N4BP2L1, RAD52, GPALPP1, TRPC1, SH3BP5-AS1, UPF3B, PRANCR, KBTBD3, NME3, TENT4B, ZNF569, FAM228B, DCAF16, NEUROD4, INTS3, ZNF157, SPACA6, AAAS
